Organism: Homo sapiens
Source: ChEA3 tissue library, prostate
Content: genes co-expressed with the factor in samples of this tissue

Co-expressed genes (300):
FCHO1, NUGGC, CPT1C, RP11-44F14.1, ACP7, SLC1A6, RASGRP4, KCNA7, LRRD1, CD3G, LRRC74B, TMEM213, AJAP1, RPH3A, RP11-2I17.1, TNIP3, GSDMA, SLC52A1, IZUMO1, UPB1, CRX, LIN28A, ATCAY, AL365202.1, AC010886.2,
RIPPLY3, RP11-229P13.2, ZBP1, VWA5B1, RPL23AP17, MRPS17P1, CIMIP5, RPS15AP6, RP11-5P18.1, MEFV, AC008914.1, EFCAB5, TMA16P2, RP11-454F8.2, MAP3K15, METTL21EP, GPR83, SNTG1, GPR137C, TRIM73, RP11-722G7.1, TTC34, RP11-762H8.2, MORN3, L1TD1,
CPLX4, SIAH3, NDE1P2, MYPN, ADGRF2P, RP11-386I23.1, TMC7, CACNG8, RP11-730A19.5, CTCFL, ABHD12B, SLC24A4, RP4-633I8.3, IL12RB1, IARS2P1, HTR3B, TCEANC2, CFAP97D1, C12orf60, CELA2A, LLNLF-187D8.1, CHRM5, OPRD1, TMEM266, ARL11,
CTB-159G17.3, AC005086.2, BSND, ZNF250, RP11-487E1.2, HCAR1, ABCB5, CD209, BNIP3P37, SLC9B1, HNRNPA1P68, MKNK1, DRAXIN, NANOGP1, RP5-994D16.11, LRRC10, GJD4, HSD3BP5, SLC4A8, AC156455.2, ZFP42, IGHVII-28-2, KRT18P57, KIF6, HSD3B2,
TMEM78, RP1-134O19.3, RP11-496H15.2, CTB-167G5.6, KLRG1, CLCN3P1, ZBTB8B, TNFRSF9, UBE2V2P3, ZC3H12D, RP11-680E19.1, INSL3, FBXW12, RP11-182I10.1, RHD, OR6K1P, P3H1, UNC45B, GRM4, CTC-281F24.3, PRDM14, ZIM3, CARM1LP, DOCK8-AS1, STRC,
RP11-132G19.3, IDO2, SLC2A3P2, TMPRSS11B, PGAM1P11, SLC2A14, RPEP3, STPG1, RP4-641G12.3, SCN1A, B3GALT1, BHMT, VDAC2P3, ZNF101, MYO15A, BTBD6P1, GIPR, FOXL2NB, RP11-184I16.3, RP11-275F13.3, PRSS40A, PANO1, MAS1, RP11-460I13.6, SLC5A9,
RP11-335E14.1, TCEANC, A3GALT2, VENTXP4, NDST3, NOS1, CFAP221, DNAH17, BCL2L14, NMNAT1, CAGE1, AGMAT, FADS6, RP5-1155K23.4, AC010287.1, AL445183.1, USHBP1, TSEN15P2, TMEM221, HSPE1P10, FBXO48, TMEM105, SCRG1, SPMIP5, LLNLF-173C4.1,
PGBD4, TTBK1, MYBPC3, RP4-657E11.10, APOC1P1, SLC7A14, SHANK1, MASP2, OTUD6A, AC007326.1, IZUMO2, ZNF736P9Y, NOC2LP2, HSPE1P27, ANGPTL7, CELA2B, DLGAP3, MDS2, PAX4, SEC14L5, RP4-730K3.3, ZNF555, AP4S1, TLCD3B, RP4-631H13.6,
RP4-713B5.2, CROCCP3, CD300LD, ACTG1P9, RP11-201O14.2, ZNF843, RP5-1000K24.2, PINLYP, RPL21P135, IGSF5, NPAP1P2, TRHDE, RP5-961K14.2, FCRL2, PRSS27, RP4-654C18.1, ACTG1P20, TERB2, RP1-39G22.4, MIB2, CDCP2, RP4-803A2.2, NAP1L4P1, MORN1, RP11-111M22.2,
RP11-331G2.6, FAM181B, NOX5, RP11-624J6.2, GAPDHP33, OPRM1, AC004076.7, CSF2RA, RP11-201O14.1, PPP1R8P1, FAM178B, RP11-4K3__A.3, RP11-15G8.1, RP3-476K8.4, ELAVL4, WBP2NL, DNAI3, NBPF3, RP1-125I3.4, DDX11L1, WTAPP1, RP5-859M6.1, CPEB1, AGBL4, CYP21A1P,
CYP4A22, CTD-2192J16.17, DCDC2B, NR5A2, AARD, RP11-426L16.10, RP5-882O7.1, RP5-994D16.12, GPN2, PKD2L2, ATAD3B, CCDC27, ZBTB48, PDE6A, CROCCP2, RP4-591B8.2, CCDC157, RPS26P15, WWOX, CYP27C1, ZNF540, RP11-270M14.1, GTF2IP11, C5AR2, INPP5B,
MSH4, TEX35, YWHAQP5, DYNLT5, CHST6, RP5-1115A15.2, CREG2, CA6, ARHGAP42P4, AICDA, CSMD2, RP11-570L14.1, PCBP3, DRC3, AKNAD1, SHC4, IRGM, HMGB3P9, TPRXL, CFAP74, RP11-1348G14.1, MOB3C, CTRC, NIBAN3, MPL

Transcription factor: ONECUT3 (one cut homeobox 3)
